# MP:0012501 abnormal pericardial cavity morphology

Organism: Mus musculus
Source: Enrichr library MGI Mammalian Phenotype 2017
Set type: genes associated with a phenotype

Genes (11):
- Por (cytochrome p450 oxidoreductase)
- Dll4 (delta like canonical Notch ligand 4)
- Foxh1 (forkhead box H1)
- Gys1 (glycogen synthase 1, muscle)
- Hhex (hematopoietically expressed homeobox)
- Hif1a (hypoxia inducible factor 1, alpha subunit)
- Itgb8 (integrin beta 8)
- Ptprj (protein tyrosine phosphatase receptor type J)
- Rxra (retinoid X receptor alpha)
- Vcl (vinculin)
- Wasf2 (WASP family, member 2)
